# CCK Basket Cell Brain Mouse

Organism: Mus musculus
Source: Enrichr library CellMarker 2024
Set type: marker genes of a cell type
Resource: http://bio-bigdata.hrbmu.edu.cn/CellMarker/

Genes (26):
Cadps2, CCL14, Ccnd3, Cnr1, Col15a1, Cryab, Cxcl14, Egln3, Eps8, Fam163a, Il4ra, Jam2, Kcnf1, Larp1b, Ldb2, Mxd1, Pde7b, Pnoc, Ramp1, Sh3bp4, Slc25a29, Sntb1, Sp8, Tac1, Unk,
Usp53
